Organism: Homo sapiens
Source: Rat Genome Database disease ontology annotations
Evidence codes: EXP inferred from experiment; IAGP association of genotype and phenotype; IMP mutant phenotype; ISO sequence orthology; ISS sequence or structural similarity

Genes annotated directly (2):
- GUCY2D (guanylate cyclase 2D, retinal): IAGP from ClinVar PMID:15024725
- RPE65 (retinoid isomerohydrolase RPE65): EXP from CTD; IAGP from ClinVar; IAGP from OMIM; 38 more | treatment, IMP PMID:16505056

Disease: Leber congenital amaurosis 2
A Leber congenital amaurosis that is characterized by night blindness, some transient improvement in vision, and eventual progressive visual loss and has material basis in mutation in the RPE65 gene on chromosome 1.
Identifier: DOID:0110016
Synonyms: amaurosis congenita of Leber II; EARLY-ONSET RETINAL DYSTROPHY; LCA2; Leber congenital amaurosis type 2; Leber congenital amaurosis type II
Parent terms: is a autosomal recessive disease; is a Leber congenital amaurosis
